Neuroepithelioma
Homo sapiens, Enrichr library Rare Diseases GeneRIF ARCHS4 Predictions

Set type: genes associated with a disease
Resource: https://www.ncbi.nlm.nih.gov/gene/about-generif

Genes (200):
ABCC1, ACTN1, ACTN4, ADAM15, ADGRF4, AGPAT2, AKT1, ALS2CL, ANXA11, APH1A, APLP2, APP, BCL9L, BHLHE40, BLTP2, BMP1, C1orf116, CANT1, CAPN1, CAPN2, CAPNS1, CAST, CD151, CDC42BPB, CDH3,
CDKN2B, CELSR1, CEP170B, CHPF, CHPF2, CLCA2, CNOT12, COL17A1, CRTAP, CTNNA1, CTNND1, DNM2, DSC3, DSG3, DSP, ECE1, EHD2, EHD4, EIF4G1, EMP1, EPAS1, EPHA2, EPS8L2, ERF, ESYT2,
EVPL, FAM120A, FERMT1, FGFBP1, FLII, FLNB, FOSL2, FURIN, GANAB, GIPC1, GJB2, GJB3, GJB5, GPR107, GPR87, GSN, H6PD, HDLBP, HYOU1, IFFO2, IL13RA1, INF2, INPPL1, INTS1, IRF6,
ISY1-RAB43, ITGA2, ITGA3, ITGB1, ITGB5, ITGB6, ITPKC, ITPR3, JUP, KCTD11, KIF1C, KLF5, KRT14, KRT16, KRT17, KRT5, KRT6A, KRT6B, LAD1, LAMA3, LAMA5, LAMB2, LAMB3, LAMC2, LAMP1,
LASP1, LGALS3BP, LIMA1, LMNA, LRP10, LRP5, LSR, LTBP3, MAFK, MAP3K6, MAPKAPK2, MGAT1, MGAT4B, MICALL1, MINK1, MMP10, MMP14, MOGS, MST1R, MVP, MYH9, MYO1C, MYOF, NBL1, NCOR2,
NDST1, NECTIN1, NFE2L1, NIBAN2, NUCB1, OSMR, P4HB, PCNX3, PERP, PIEZO1, PKP3, PLCB3, PLEC, PLOD3, PLXNA1, PLXNB2, PMEPA1, PNLIPRP3, PNPLA2, PPARD, PRKCSH, PTHLH, PTPN23, PTPRF, PXN,
PYGB, RETSAT, RIPK4, RPS6KA4, RRAS, RRBP1, S100A16, SACK1G, SACK1H, SBNO2, SCAF1, SDC1, SDC4, SDF4, SEC16A, SEC61A1, SEMA4B, SERINC2, SERPINB5, SFN, SH3PXD2A, SHC1, SLC12A4, SLC38A10, SLC39A7,
SLC9A1, SMTN, SNX33, SPSB1, ST14, SUPT6H, SURF4, TAOK2, TBC1D9B, TFE3, TGFA, TINAGL1, TMBIM1, TMEM127, TMEM214, TMEM63B, TNS4, TP63, TPCN1, TPD52L2, TRAF7, TRIM29, TRIM8, UPF1, ZDHHC5
